histidinol dehydrogenase activity
Candida albicans SC5314, Gene Ontology annotations

Catalysis of the reaction: H2O + L-histidinol + 2 NAD+ = 3 H+ + L-histidine + 2 NADH.

Identifier: GO:0004399
Parent terms: is a oxidoreductase activity, acting on the CH-OH group of donors, NAD or NADP as acceptor
Aspect: molecular function
Evidence codes: IBA biological aspect of ancestor; IGI genetic interaction; IMP mutant phenotype; ISS sequence or structural similarity

Genes annotated directly (1):
- HIS4 (trifunctional histidinol dehydrogenase/phosphoribosyl-AMP cyclohydrolase/phosphoribosyl-ATP diphosphatase): enables, IGI with SGD:S000000535 PMID:2163392; IMP PMID:2163392; ISS PMID:9778800; IBA
